Set: MP:0009278 abnormal bone marrow cell physiology
Species: Mus musculus
Database: Enrichr library MGI Mammalian Phenotype 2017
Set type: genes associated with a phenotype

Genes (29):
Abl1 Azi2 Bcr Bid Ccnd3 Cd247 Clec12a Cxcl12 Esr1 Flt3 Gpr15 Hbb Inpp5d Kitl Kras Lig1 Mir142hg Mir146 Mmp2 Mmp9 Nlrp3 Oprm1 Polg Ptpn6 Rpl27a
Socs3 Tsc22d1 Zbtb16 Zfp36l2
